vascular disease (part 2 of 2)
Homo sapiens, Harmonizome dataset DISEASES Text-mining Gene-Disease Association Evidence Scores

A cardiovascular system disease that primarily affects the blood vessels which includes the arteries, veins and capillaries that carry blood to and from the heart. (Human Disease Ontology, DOID_178)

Set type: disease
Association: gene-disease associations from automated text-mining of biomedical literature
Measurement: association by text-mining

Genes, continued:
IHH, SHB, MAL, CYREN, CLEC10A, SLC25A19, IL19, CAV2, UNG, CST7, AADACL3, EEA1, TRDN, EPX, ACADS, PRKAA2, MGLL, PREP, PPEF1, MAP4K2, GSTM5, RENBP, CHAD, PSG9, CCL4L1,
SERPINA2, SLCO1B3, MX1, CASP6, HADH, NEFM, JDP2, FAM162A, CLIC4, RAP1B, CNOT1, GRIA3, PARP15, RPL13A, GPR39, TCHH, ZFYVE9, PHACTR1, AVPR2, EGR3, YY1, FGFR4, CHKA, NUTM1, PRKACB,
TTC39A, COL6A1, PPP2CB, KCNQ2, B3GAT1, REST, MMP24, THOP1, HSF2, LRCH4, TFF3, MLC1, ARNT, CSGALNACT1, BMPER, NDUFA5, IMMT, PPP6C, MSX2, ATAD3A, A1BG, ZNF202, DYNLT1, UGCG, BLK,
SERPINA10, TRPV2, AMPD3, PABPC1, STX1A, BEND5, PF4V1, UST, PNMA2, OLFML3, BCS1L, FOXG1, CDSN, MOB4, SPON1, RIPK4, SLC18A2, RB1, USO1, UGT1A1, ITPR2, CCR4, TP63, NNMT, PMF1,
STAB1, CYLD, NPY1R, BMX, KLHL2, ANXA6, CSF1, TRPM8, PRIMA1, MKKS, CBLIF, MYL3, GIPC1, MT2A, SOD1, TPI1, LRG1, CASP4, OGN, SIX2, TXNRD2, PPP4C, FOXH1, CPE, PHB1,
DEGS1, PPP1CB, HCRTR1, FOXD3, PANX2, CALU, MTO1, CLCNKA, CRY2, TNFSF14, C1orf174, LDB1, ARR3, DICER1, DDX21, HCN4, PTGES2, TNNI1, CYP4F3, TFG, SGK3, GGCX, CLIP1, PRKAA1, ATP2A3,
FPR1, TBX3, RAPGEF1, PC, SLC23A2, GMPS, SLC4A1, ABAT, PSMD9, PLD1, KIR2DL3, GNA14, CACNA1C, SIX6, RGS6, PPIC, ALPI, CYP24A1, TLR7, HSPA12B, RXRB, CA12, PRR11, TLK2, MYL12B,
DUSP16, INPP5D, KIR2DL1, NLRP1, LARGE2, PAEP, CLEC4C, CRIP2, ADH1B, SLC16A1, FRG2B, ALAD, RTKN, TCF4, GBA1, ENHO, MYOM2, PLAUR, IRAK3, SIX5, S100A11, ELF2, IGLV6-57, DDOST, EFNA1,
JUNB, SLC38A2, TBCA, HINT1, ADGRB2, GSTZ1, NANOG, RASA1, STK24, GADD45B, VHL, OR3A1, CCN4, SLC22A12, ERBB4, NR4A2, C1QTNF9, XRCC1, MSRA, NAPEPLD, GOSR2, CD52, THEM4, SOCS1, TGS1,
KCNA4, OMG, HMBS, MUC1, SLC27A4, NAB2, UBB, GALNT2, SDHAF2, LCT, NME1, SULT4A1, ARL6, FAM131C, SLC41A2, KCNG3, ANO1, AK6, MAP3K12, ATP2B2, KCNJ4, CYS1, PRP4K, HSPA1L, ACVR1C,
RGS3, KLRC2, NDUFB9, TGOLN2, PTPRE, PSRC1, BIRC2, OPN3, CEACAM1, UGT1A9, PFDN4, AKR7A3, PRKD3, FTSJ3, BID, DNAJC16, ADAMTS10, STX2, GATM, EGLN1, SAMD8, PRDM6, CCL22, ACSS2, LOXL2,
SRMS, ZNF627, RPTOR, MRAP, KEL, MYH1, SLC22A2, GCGR, SLC29A2, TLK1, CSPG5, LRRFIP1, RPL22, ADGRA2, DSTN, STRN, LIFR, IDI1, ACR, PRKCZ, SH2D1A, MIR27B, AS3MT, UBA52, NHERF1,
PROX1, JPT1, HNRNPU, DKK1, PGK1, OR2AG1, AURKAIP1, PTDSS2, SGPL1, WARS1, CUBN, LTBP1, NEGR1, AACS, PLEK, SLC11A2, WNT10A, KCNK1, POLB, FCN1, EXOSC4, JAM3, TEX2, GLRX2, MAP3K15,
DNMT3B, ARAP3, VAV1, CTNNBIP1, TFIP11, MZF1, HRH3, PEG3, LAT, CYP19A1, BBS1, CLMP, ALG10, ZYX, PROK1, HSP90AB1, ITGAV, ARC, STEAP4, EFNA5, IQGAP1, NAGA, CLOCK, FKBP2, PRELP,
PPIH, GALK2, MON2, CFL2, PLA2G5, NHS, IL31, STAP1, CD27, ERAP1, LEMD1, LDHAL6A, IL1R2, PCDHA10, ADAMTS18, AAMP, PHLDB2, PSD, LDB2, OR13J1, CTPS1, CKMT1A, GPS1, CKMT2, CKMT1B,
ZNF85, STXBP5, HSPA2, SHC2, RNF213, CCIN, MIA3, KRT3, LDHAL6B, POLL, MTHFD1L, AKR1D1, OR2T12, PGBD1, CDC26, MAN2C1, TGM5, DRG2, TOR2A, FIP1L1, SEMG2, EDIL3, WRNIP1, ACRBP, C1QTNF12,
SLC22A10, MTA1, CA5B, PORCN, RND1, PALLD, UBE2Z, LRP8, OSBPL9, SLC17A8, EXTL1, HSFY1, HSFY2, RND3, FUBP3, EFNA3, ANAPC4, CHAC1, HIVEP1, ITM2B, PRM2, LHFPL5, CROCC, SYS1, UAP1,
UTP4, CPSF4, DGKZ, ADH7, AAK1, LOXL1, BRINP3, PSMG4, CYTIP, A1CF, KPNA3, SPINK5, FAM167A, TPTE, ANKRD37, KLRC1, TAC3, MUC20, KRTAP1-1, KRTAP1-3, KIR3DL2, TTLL5, MT1M, ATP6V0D1, ACP4,
CDC16, ROM1, PCDHB7, TBPL1, IL20RB, CNMD, POLR3G, LPAL2, SERPINB7, STPG1, CHD3, FCGRT, TNP1, ZMYM5, CDH4, OXGR1, NDP, ECI2, CDIPT, SUPT20H, LMTK1, RPL36, CTNS, OR10J5, OR3A2,
CDC123, SEMG1, IL6ST, TLN1, DNASE1, SLC17A4, PCYOX1, ALDH8A1, ATG4C, PARP14, TCF21, CATSPER1, CAMK1D, CCL8, JKAMP, ERC1, SCN11A, POU2F1, FBXO44, CELSR2, CES3, COL8A1, LIN9, DR1, PRAMEF20,
AGBL1, SUCLG1, PLIN5, ABCA2, ARHGAP31, PCMTD1, DNPEP, PLIN3, IL12RB2, PEX14, TBX22, HEXD, GET1, TAB1, ELOVL2, CAGE1, PLPP3, MIR222, PELI1, PHLDA1, PLIN4, CD226, PSEN2, CLASP2, PTPRO,
IGFBP7, KCNA6, VILL, ADH1A, TRIB1, BIN2, CRABP1, TMBIM1, CHRM1, BTN2A1, CENPC, SQLE, SLC71A1, TUBE1, CHST13, RIMS1, TRIM39-RPP21, CXADR, ATP8B1, TPM4, PCNT, ACVR1B, CFAP251, GALNT14, MRAS,
IRAG1, PARVB, RNF39, PPP1R11, NOX3, FUT7, AQP12A, C18orf54, CDKN2A-AS1, SAMD1, TPST2, TNFRSF19, CTSV, IGSF6, PMCH, DRC11, BMP5, PNKD, VSIG4, SIGLEC6, WDR1, ARB2A, GAA, TMEM207, S100A10,
UBIAD1, TXK, PPP1R14C, NFKBIL1, POMP, FCGR1BP, RORC, HSF4, SEC61A2, KLHDC3, FEM1A, BEND7, TMEM170A, SEC61B, NR5A2, ZAP70, GUCA2A, LMF1, OSBPL8, RPGRIP1L, KLRD1, CHURC1, HSF5, NFE2, TMEM9B,
DEGS2, ENKUR, HPD, PDXK, SETD2, CELA2A, CD22, TIPE2, ATOH1, PSG8, SAP18, SF1, NEK3, KIF2C, ENTPD5, ELP2, TCHP, NLRC3, FGF10, PROKR1, PADI4, AWAT1, SLCO2B1, ATG13, TAS2R50,
SPIN4, THUMPD1, DBNL, CMC1, NAALADL2, CYP2A13, EDC4, LPXN, EDF1, PCM1, NOS1AP, GBP2, PINX1, NPC2, SEPTIN1, CARD14, NOSIP, PLCG2, DNASE2B, H3C13, H3C14, H3C15, MARCHF11, MAPK1IP1L, SCN10A,
PCMT1, VDAC2, RAB33B, MPP2, HAAO, GANC, PEAR1, TSPAN8, POFUT1, DGAT2, ANGPT4, PIR, PIGY, VWA7, SCG5, LNX1, SP3, ALDH4A1, SP7, ZKSCAN1, AASS, CNPY4, CTNNA3, SPTLC2, FPGT,
FRMD5, IFITM3, KLF3, LIAS, SCO2, OR13G1, PPA2, LCA10, RING1, CYP2A6, CYP46A1, SYDE1, SLC36A3, TLR6, CSRP2, SLC22A20P, SAMD4B, WNT5A, P2RX3, BANF2, KCNK13, NACAD, OPTC, ZNF197, FERMT2,
PASK, SLC30A2, AMHR2, RLBP1, RAB4B, MRE11, ATP6V0A2, SNAP25, TPPP2, ATAD3C, GADD45G, DCTD, ZNF263, SLC43A3, CR2, BMP10, CNTNAP1, SACS, MT-ATP8, TOP1, FSHB, GCHFR, WDR12, GPR180, KLRB1,
LGALS14, PIGN, NR1D1, FAM111B, SLC1A4, ICAM4, FUCA1, ZC3H12C, KCTD20, SDR9C7, FSTL1, MLPH, SNX24, APEX1, GPBP1, MAP6, COX6B2, SYT1, PRM1, DHODH, TCF12, RETREG1, TMEM258, SCGB1D2, LTBP3,
IL17D, ZNF23, ICAM5, CYP27C1, SMPDL3A, MMP28, IMPA1, TPMT, NCF4, ALDH3A1, ELSPBP1, MIR133B, ANKLE1, PIAS1, CARD16, CAP1, NEUROD6, PZP, DDX19B, MUCL1, BMS1, RUNX3, FBXO38, ZNF185, NLRP14,
WWC2, DOCK6, DCAF6, CSMD3, GLG1, GCAT, TLE5, CCL3L1, TPST1, CSMD1, GPR37L1, TRPV3, LXN, THAP5, FABP5, ATE1, OS9, NTM, HHIPL1, C4B, RAI1, CAPZA3, RTN3, GCNA, DAZ1,
MTCH1, ACOX1, TGFBRAP1, LTBP2, STK3, NKX2-5, PRKCSH, CLP1, SNRNP40, GPR132, RDH13, IL22RA1, YES1, POLE3, MAP1LC3B2, RNF149, CPTP, LYPLA2, ANGPTL1, KLK6, ACSM2B, VGF, DYSF, TSPY3, TSPY10,
GABRA1, NLRP7, C19orf33, FGF19, PRDM2, APOBEC1, SRCIN1, NDFIP1, SERINC1, GDA, DNAJA4, CMTM7, SLC39A2, CHID1, STARD8, DEFB106B, CDR2, ZFPL1, SLC25A20, ZCCHC7, BMP1, CAMK2D, PARN, HCN1, AANAT,
AKAP10, KIFBP, UFM1, MMP15, TRAFD1, PLSCR3, SIX3, SH3PXD2A, PITPNA, DTNA, FLNC, MYRF, STOX2, OTOR, SLC38A5, CFAP299, TRPA1, CALCR, IFRD1, ITGA1, KIR3DL1, UBE2G1, FLRT3, RSPO1, LILRB1,
XPR1, ADH5, CARS1, CLEC16A, EIF3M, ADH4, HTR1B, STK26, SCAND2P, A2M, SLC7A1, HSD3B2, CEPT1, DHX34, ATP5MC2, MIR186, SERINC2, SSB, FBLN2, BCL2L13, NPY5R, INSL3, HMMR, COL4A3, RALGDS,
SLC35B4, UPF1, S100Z, MICB, RARS1, BNIPL, PDCD11, TTC12, CD151, ALOXE3, FYB1, PPT2, RAF1, NFYB, PLSCR1, TRAF5, RRAS2, TGFBR3, ACO1, SLC6A6, ONECUT3, STAMBP, CDC14A, SERPINF1, NEBL,
BCAM, FANCB, BHLHE40, FOXF1, PLA2G12A, UNC5D, ITGB1BP2, MBTPS2, MYBPHL, NBPF10, SPRED1, JAZF1, EDDM3A, CRADD, PTGES3, CNST, SERPINA7, NT5C1A, NRN1, DBT, PCSK5, ANO7L1, KCNN2, BAG6, ARHGAP32,
ITPA, CPS1, MAP3K6, RNF168, CNN2, APLP2, ROS1, CD164L2, UBE2G2, ATP10D, S100A6, PDCD2L, ISYNA1, PARM1, PLCB1, TFAP4, LPP, DUOXA1, TAOK1, COL8A2, KPNA2, CMKLR1, G6PC3, MAPKAPK3, ABR,
KIN, IK, EGR4, ZNF92, ALOX12B, SYCP3, IGLV5-48, GTF2E1, ADAM11, RD3, VAT1, ARHGEF3, DYNC1I2, INSL4, CLIC3, CTHRC1, FMN1, TRPC4AP, MBD1, PPP1R12C, MT3, HAVCR2, GPR171, MYLIP, LPAR2,
CD274, BLVRB, NLGN2, KLK5, MTARC1, LCOR, MACROD2, CYP3A7, TAS1R1, AKT3, FSTL4, PEX3, F2RL3, HCN2, COL5A3, TPP2, RAET1L, RABAC1, AQP8, MRPL49, FSCN3, RFX5, NOTO, SETD1A, MAP2K2,
AHRR, SLC47A1, IDUA, PSMC5, IL16, TOE1, SLC20A2, NOMO1, BANK1, C12orf43, RRP12, SENP2, FAM174A, MAK16, IL13RA1, DHCR24, ST3GAL5, RNF112, AP1M2, BLMH, SUMF1, PDSS1, EPHA6, OR2Y1, SLC16A4,
MIR192, RGS18, TRIM25, UFL1, TCEA1, TARBP2, ALG6, SYT4, HSPA14, FAT3, MIR217, FSCN2, SDCBP, PRKCD, TDG, LIMS2, ILF3, KIF9, MRPL51, MED29, FRMPD1, ARAP2, ULK4, CMAHP, RPS8,
CSRP3, RPAP3, CCDC34, SLC25A3, NACA, DAZ2, AHSP, ATP6V0A4, WWTR1, AP2M1, GPR148, BLOC1S3, CEP104, SCN7A, RNASE1, SCIN, GPT, TBX18, ZNF667, ACP1, ABRAXAS2, SUGP1, BACE2, ATG12, ERV3-1,
POLK, TBCD, ITIH4, ALPK2, MOBP, IGLV1-51, PRKAR1A, BATF3, MCEMP1, CLEC5A, SNRPA, LIMS3, SCD5, ATP6V0A1, GIPR, ASNS, KRT84, ARHGEF7, PITX2, UBE2I, FMOD, MADD, CPVL, ADAMTS20, PCOLCE,
GRAMD2B, MED19, PPP6R2, CGB7, DVL1, PIAS2, ACP5, CGB5, PLEKHG5, HNRNPUL1, TRA2B, ISL1, CTNNA1, TPSG1, NLRP6, ASGR2, GCKR, MIA, CD93, GRIN3A, ATP1A1-AS1, EEF1A2, TDO2, JPH2, TBCE,
MYOC, SRM, TNMD, HLA-F, HCG4P11, FGF13, PIN4, AP4M1, CNP, C9, NR2C2, DNASE2, CCNDBP1, HLA-DQB2, ASGR1, FRZB, APOBEC3G, DDA1, PIAS4, SSTR1, ACAA2, CGB3, CGB8, DHDH, BATF2,
SLC35F3, POLI, NAGS, PALD1, HNRNPA1P4, PGA3, PGA4, CCDC85B, DPF2, DNAJC5, NKX6-2, GPR31, INIP, GBE1, AP1G2, ADSS2, CERS5, XRCC3, PFAS, GDI2, SLC24A4, ADHFE1, LRRC32, XCL1, NLGN1,
POSTN, GNPTAB, SUOX, FGL1, SCN4A, FSCN1, ABCC1, NDUFB5, LECT2, TCIRG1, SYNM, IGLV7-43, PAX4, COTL1, BORA, HLA-DPB2, DPT, SGSM3, ABCA3, NVL, GPR12, SSRP1, AQP11, CD58, FXYD3,
SCP2, HECA, PROK2, ITGA9, EDC3, TLR8, TBX15, PLCL1, IGHA1, OAZ3, AKR1C3, EIF3E, NR5A1, FBXO42, CYFIP2, ST20, CILP2, EPHB2, GRB7, SEMA4B, PRAMEF12, EIF2B5, KIR2DS4, GZMH, SLC36A1,
ADM5, SEPTIN7, LIG4, SLC15A1, TCN2, CLDN16, TLE1, GCDH, ADAM8, RORB, HSPBP1, GH2, PRSS3, MAGEE1, ELK4, SLC40A1, VPS9D1, ZC3H12D, CAMK2N2, NDUFB1, KHDRBS1, APOC4, PCF11, CELF4, CLCA4,
MACO1, MANEAL, PIKFYVE, ZC3H12A, CRYBB1, CACNG1, IL4I1, MESP1, ADCY6, BEX1, BEX2, MSTO1, WDR5, DNTTIP2, MCAT, BCAP31, YOD1, SRSF1, HERC1, COL24A1, DGAT2L6, GPR68, CPM, SIGLEC8, TSPO2,
CA14, GPD2, PRSS30P, CHD1, PTGER3, NCS1, BRD7, SEC24B, DGCR8, CRYBB2, LIG1, PDP1, TFAP2B, IRX4, POP5, CLDN11, PXDNL, LBX2, CNTN3, XYLT1, MMP23B, SHKBP1, C1QB, ARSI, DACT3,
CDO1, MRGPRX2, FBXW10B, PHLPP2, ISX, AMELY, EDDM3B, IL4R, CYTH1, NPFF, AQP5, KCNS1, LAG3, NUMB, GPR6, KCTD1, PBX2, MTMR4, CIITA, FGF17, NFATC2IP, ITGBL1, CLCA2, DIP2A, KRT15,
TP53BP1, EPB41, SLAMF8, TDRD10, ARSA, NDST1, PSMB1, HGFAC, RNF19B, ANOS1, ZNF79, PPP3R1, UGDH, AMELX, RUVBL1, IL17RB, AZGP1, NBN, BTNL2, PRAMEF6, ZKSCAN7, ERAP2, CENPV, TNFRSF13B, CHORDC1,
MSI1, GPR25, HSPB8, PHEX, RPS3A, MYBPC2, LYPD6, ABCA4, ZFP36, P2RY13, STMN2, LCMT2, ARHGEF10, SPAG7, NDN, NID1, HDLBP, TCTN1, APOL6, LGR5, SLC41A3, MED8, HLA-DQA1, AKR7A2, VSNL1,
IFNL2, OR2D2, DEFA1B, DEFA1, SNTB2, CLCN2, WSCD2, CDK5R1, MLLT1, KCNF1, IGLV3-21, SLC16A5, KRT1, ACOT13, HTR2C, SLC27A2, CNBP, RASL11B, HDAC8, CEP68, ARL15, GRINA, CDT1, PRAM1, BAZ2B,
ST6GALNAC4, ADCYAP1R1, KCNA7, HCCS, PBX4, BSN, ELMOD2, TYW3, CBL, MED17, CUEDC1, ATP2A1, LGALS3BP, KCNH1, DUSP9, GORASP2, GIMAP2, HLA-DRA, MOSPD3, EPB41L5, GZMK, AFM, IKBKE, LOC102724852, SEPTIN12,
PRDM8, SPAST, FHIT, KLK10, HOXA4, FERMT1, CLEC6A, FBLN1, IL33R, GALK1, LAIR2, COPS3, ABHD2, KCNS3, KCNG2, MMACHC, MEX3C, HSPB7, SEPTIN4, INTS9, PSTK, ADGRE5, PSG6, ARL5B, CSNK2B,
HTR1F, LARP6, ECHDC3, DNAJC5B, GPR146, POU3F4, TSC22D3, HLA-DRB3, SPAG1, ZIC2, UBTF, LLGL2, COL6A2, NUS1, HRK, KRTAP10-9, INHBA, WDR26, RAD50, AGPS, ABHD16A, NOL9, MVB12A, VTI1B, MED10,
KCNH5, CXXC5, METRN, BOK, KCNA10, SGCG, INHBB, GOSR1, SGCE, PCDH12, LMNB2, NPAT, FCER2, KLK8, LIMS1, SLC25A13, AKAP7, PFKFB3, UQCRC2, ZNF208, FCGR3A, SAMHD1, MPHOSPH10, ACTRT1, LIPM,
WDR38, SPRR2F, LVRN, CHIA, ARL6IP6, CHPT1, TTC7B, CNTNAP3, GREM1, DGKA, XIRP1, ARHGAP30, TEAD3, MAPDA, PAM, EPN3, PYCARD, GOLGA3, COPB2, NAV1, TNKS2, USP9X, NT5C, UBN1, TCTA,
MT1H, BYSL, WTIP, BFAR, CINP, SDHC, GYPC, PARD3, ABCB10, RAX2, RARA, DHRSX, POLE4, TMEM123, LRRC8B, ZNF335, PCDH18, PDCL, HIF1AN, DEF6, LTBR, GPR3, ADAM30, SIAH2, FRMD6,
KCMF1, EHD1, IGHM, EXTL3, SGSM2, GALNT13, TNNT1, MGST2, MAP3K13, SCGN, UBC, SULT1A4, ZPR1, SP140, IGLJ3, ENTPD2, SOX6, MIRLET7C, RPS27A, PRKCQ, SH2B2, MARS2, COX6A2, EHD4, ABCC5,
SEPTIN10, CAPN15, NGDN, FNTA, GATAD1, HERC4, ISG20, FBXL7, PLCB4, TTBK1, SLITRK4, MFSD2A, PLBD1, ACADVL, MOG, RGS7, DNAJB11, NDUFAF1, KLF8, KLRC3, INSL6, SLC16A6, SLC9A8, R3HDM2, GPRC5B,
LAMP3, GRID1, GOLGA5, TARS1, TK2, ABHD1, NME1-NME2, GRM4, PPCS, ITPKB, CENPF, PYDC1, COL5A1, ZNF77, C2, CHPF, SNX5, SLC6A9, TREML4, C16orf82, ENSA, SELENOI, ZBTB7B, GAMT, CCL26,
SLC11A1, NMU, SLC9B2, CHST12, NDFIP2, DRAM1, EIF4EBP2, SPEG, SPATA21, CD84, RASSF1, WDR83, FABP9, GALT, PIGH, MCHR1, CD300LG, IGSF3, ST6GALNAC3, CD5L, NEUROG2, SIAE, CFAP90, APOO, MYO1B,
IL34, USP6, MMP17, ST6GALNAC5, SPINT4, TOGARAM2, NUDT12, ZNF716, SLC25A42, AUNIP, SAMD12, COMMD1, DRD3, ADAMTS8, SLAMF6, CYB5A, RXFP4, ATP2B4, ABI3BP, BIK, NAT2, CTNNA2, NELFE, SCN3B, SRSF2,
ARL5A, SERPINI2, SCYL3, LY75, NSMAF, CD2, DUSP8, PDC, FKBP1C, TIAM2, CHMP2A, KCNIP2, NDUFA11, VPREB1, NFATC4, UNC50, PMM2, SPIN3, HEG1, GRAP, ACOX2, PML, SLC16A10, KYAT1, PDE7A,
ALG14, NECTIN2, NDUFAB1, OMA1, SAR1B, FOLH1B, CLK1, MADCAM1, DAPK3, CBLN2, KCNE2, SLC26A6, KARS1, KISS1R, APCDD1, FBXL17, ACIN1, YRDC, LOXL3, ZNF101, TLCD4, NEUROG1, CPOX, DOCK11, ASAH2,
GNS, HM13, AEN, KRT7, TRAK1, AMPD1, GALNT15, PTK7, BTNL9, DLX4, IGHE, GIMAP1, POU6F1, GTF2IRD2, FEZF1, CCNE1, BRAF, E2F1, HAP1, COMTD1, PRAMEF9, SUMO4, VIPR2, RARS2, DSP,
IGHV5-51, GGA2, METTL18, MNAT1, OR13F1, MACROH2A1, LDLRAD4, IFNE, IL5RA, FEZF2, GUCY1B1, MAP4K1, MIRLET7E, ABCA7, XRCC2, TIRAP, SPON2, HNRNPL, SULT1A2, CCL1, ORC3, SLC35A2, SHC1, ATG16L1, SYT17,
NEO1, MESD, KRT31, MCPH1, NME2, RBPJL, NDST4, SAA4, FKBP1B, FCRLA, PDCD1, FFAR1, BBS5, SART1, MINK1, COX8A, SIKE1, MYO1C, FAS, PSMB6, TIMM8A, INMT, AGRP, COMP, SCRN3,
CAVIN4, TNIP1, FOXO6, SKIC2, SSTR2, APTX, HERC3, SLC4A5, SUMO1, MTAP, CBY3, ARHGAP24, MMEL1, CBARP, LY86, ACADSB, SEC16B, TNFRSF13C, SETX, AKT1S1, RXFP2, MST1, TXNDC17, IGHV3-9, AHCYL2,
CGA, NISCH, SIX1, SLC25A18, ASCL2, THRB, IDS, SLC13A1, MMP11, PGM2L1, CLCN5, PACSIN2, BIN1, SRD5A1, WNT1, KCNH2, TXNRD3, TANC2, PROS2P, QPCT, FES, P2RX2, KIF17, PPP2CA, TSN,
SEMA6A, PANK2, MOCS2, TRHR, IGLV1-47, ENTREP3, EXOC5, NDUFA1, ATP13A1, CDC6, PAX3, EXOC7, VANGL2, TOMM20, DNAJB9, BUD13, DERL3, CAVIN3, FAU, ZNF135, CPNE4, OR4N4, DPP7, SLC22A4, HSD17B10,
CBY1, SENP1, ARHGEF2, SIL1, PTTG1, GGCT, RBM41, ZNF704, CCR8, RGMA, SLC22A5, PPP1R1B, EHD3, VANGL1, P4HTM, RPE65, TREM2, ATXN7, IRF5, RAB43, TRAF3, CHMP5, MYBPC3, SLC25A1, GTF2H5,
ENPP4, PLCD1, CLDN3, ISCU, SLC22A13, ITGAD, CD8B, CRIPTO, COL2A1, FOXC1, APIP, CDNF, AGL, BEND3, KLHL31, COX6A1, CDH11, DBN1, FCRL5, SERPINI1, PEX11A, MTMR9, MARCHF1, EBAG9, BICC1,
PSMD1, GPA33, NDRG2, PPM1E, TSLP, HDAC6, EMP1, CELSR1, COL15A1, RPS6KA5, SHROOM3, MTHFD1, DENR, SYNE1, CACNA1G, ITM2A, PIK3R2, CDC25B, GSTCD, BCAN, FZD4, XYLB, ECEL1, TMOD3, NDUFB8,
EEF1B2, OGFOD1, PTK2, ADAT3, ACTC1, TWIST2, PNMA6A, SORBS1, KCNQ3, CMAS, ADCY7, DNAJB13, DSG3, CREB3L1, CDA, SHC4, MSH5, STN1, RHOF, FRG2, IL10RA, PTGDR2, PDCD4, MVK, NDUFA12,
MIDN, MIR26B, C7, SEPTIN9, CREB3L2, VIL1, LILRA2, DPP9, GPC3, PLS3, LSM4, FSHR, CASKIN1, BHLHE41, DDI2, URI1, PEDS1-UBE2V1, PEDS1, UBR1, SOX2, MAP1A, LUZP6, CORO1B, HSPA9, ABHD5,
PSME4, SH2D2A, KCNB1, LHCGR, SCFD1, CDC27, GNPDA2, DLGAP2, GFM1, GCOM1, GPR35, SPTBN5, ADPGK, STAM2, P2RY11, PPAN-P2RY11, VASH1, IGF2R, RRM1, LOXL4, CFHR2, VDAC1, SLC7A5P2, SOX9, TRPM5,
TRIM47, PSMB4, SORBS2, NHP2, TPH2, CDON, ANK2, CCT4, SNX1, WNT11, ULBP1, RFX1, VTA1, ADGRB1, PPP1R12B, HCK, CELF2, RUNX1T1, RAD21, ERO1A, OTP, TBL1Y, CD163L1, PPP3R2, PAPLN,
OR51B5, MRPL38, LRRTM3, TOX, SCMH1, NFE2L3, SLC2A6, OPCML, SFTPA1, XYLT2, TTK, APBB1, UNC5A, ESYT3, TRPV6, RBBP8, NADSYN1, BAGE2, ETV7, TWNK, ZFR, CCKAR, HES4, TLL1, TOMM40,
ERP44, MORF4, RBM3, HMGB3, NDUFA13, PHYHIPL, BBS7, PWP1, ADAM9, GIMAP4, KCNAB1, RINL, FAM3C, ELAVL3, FABP7, PDE1B, NOC2L, GEN1, PDIA2, PIK3CD, PDK2, KRT40, PGD, SULT1E1, C4BPA,
PPRC1, GPR183, KERA, TSHR, TXLNA, MIER1, CCNI, MMP26, IL12RB1, KCNC4, PABPC4, DPP8, REV3L, LMAN1, BPGM, PALM, HTR2B, LGALS9, MUL1, CABS1, CD1B, KCNE5, CRYGD, SNAP23, KLF11,
SSX2IP, IL2RB, BRINP2, CAPN13, SMARCA4, CDKN3, ST7L, NPY2R, NPW, NTRK2, CST4, VAV2, TREH, CD200, MSLN, MANBA, SPR, NPAS2, TIGAR, ZNF213, FBF1, YBX1, NUP85, TTC33, ATP8B4,
PRMT8, MTF1, ERCC2, DAPK1, GABRG2, SIGLEC9, GNA12, RNH1, FEN1, BAG3, RO60, CCDC33, CASP8AP2, FIGLA, RHAG, ITM2C, SETD7, TPM3, SLC25A27, PIH1D1, GABARAPL1, ZNF608, OGA, SLC20A1, IGHV4-39,
SERF1A, SERF1B, SNORA29, BANP, ATP1B2, PDLIM1, GPR162, SLC4A7, KCNC3, MMP16, SLC35B2, UROD, DEFA4, CDC73, MNT, GPR78, XAGE2, COCH, JAML, TSGA10, GNPNAT1
